BIOCARTA_TERC_PATHWAY
Homo sapiens, MSigDB 2026.2.Hs, BioCarta pathways

Overview of telomerase RNA component gene hTerc Transcriptional Regulation

Members (6):
RB1, NFYB, SP1, NFYA, SP3, NFYC
